Organism: Homo sapiens
Source: ChEA3 tissue library, fibroblast
Content: genes co-expressed with the factor in samples of this tissue

Co-expressed genes (300):
TOMM22P3, RP11-32B5.5, SMIM12, EIF4A1P3, SPTB, PAICSP3, FAM74A4, RPL37P2, BSND, DNAJC1, MED14P1, PLEKHH2, RP4-654H19.2, RP11-848P1.9, DNAJB7, DTWD2, AC000095.12, RP11-613F7.1, DPPA2P1, RP11-112N23.1, RHBDL2, RPS23P8, CRIP2, RP3-406A7.3, CARNS1,
HNRNPA3P4, ARPC3P1, KANK3, RPS7P14, LHFPL5, IL12RB1, RP3-455J7.3, NUCKS1P1, TAF12, AC007279.2, CRIPT, ZFP30, RPL23, RP11-84O12.2, AC105339.1, ATP5MG, SEM1, AC002984.2, ACTBP6, NACAD, JAGN1, AC097721.1, SLC25A6P4, ATP5F1E, RP11-749H20.3,
RBX1, UBXN2A, HDIP1, AC005154.7, TRMT10A, RP11-290O12.1, RPL7P13, ARHGEF10, SOD1, ESCO2, GRAMD4P8, AACSP1, SUMO1, PTCD1, AC004004.2, SERF1A, AC110615.1, MRPS21, DHRS2, UTP23, C14orf119, AC006195.2, KCP, MSANTD1, COX6C,
STMP1, CWC15, BNIP3P30, VN1R88P, ZNF723, SENP5, ZNF716, TSPAN19, NDUFB6, SNAPC1, ACYP2, C1D, ZNF479, RP11-73B8.2, TOMM22, SNRPB2, OR7E19P, ANAPC16, SNRPG, LGALS3, NUDT5, EMC3, SLC9A3P2, DNAJC19, SMIM19,
ARL3, OR7H1P, CHURC1-FNTB, SUMO2, GRIN3B, RPL7AP58, SELENOK, KAT6A, SFTA3, GNPAT, PFDN4, BNIP3P35, RPL36AL, COX5B, FTCD, PRMT2, TUBBP1, IER3IP1, UBE2B, BNIP3P31, PHKG1, ZSWIM7, MRPS14, MCMDC2, SAP18,
HTR3E, LRRC37B, RP4-593M8.1, CETN2, SERF2, RP11-15J10.8, ATP5MC3, CRYZ, FAM162A, MEA1, CH17-53B9.2, SDHAF2, CISD2, BAIAP2L1, KGD4, ZNF733P, ADAMTS7P4, SRP14, MARCHF9, RP11-176H8.1, TMEM14B, BEND6, RSPH9, TMEM14A, MRPL14,
TMA7, TMEM60, ACOT13, MARK2P11, ZNF699, RPL31P11, C12orf76, FKBP3, SVBP, MRGBP, RP11-484L7.1, POLR2F, FOXN2, RP11-146F11.2, HINT1, UQCR10, FBXO6, UQCRQ, MRPL16, SMIM5, NDUFA2, ATOX1, MSH6, SCN11A, SH2D6,
PIN4, YWHAB, GMFB, ZNF542P, FAM229B, AC027612.6, HDDC3, COXFA4, EFCAB6, SNU13, OR2L13, RASAL1, ARLN, NDUFA6, DLEC1, TMEM258, RP11-96J19.1, ZNF492, YBX1P2, RPA3, ENY2, FRG2EP, SDHAF4, COX7B, ELP2,
MARCHF6, DUXAP7, POLR2J, POLE4, ERVK3-1, CHMP5, MGMT, OGFOD3, TCEAL6, TXNDC17, SMDT1, SNRPD3, USP8, COMMD1, PRXL2C, SKP1, MRPL13, RPS12P18, POMP, COA8, MEIOB, RBIS, RP3-486D24.1, SRP72P2, PNRC2P1,
DMAC1, DNAJC15, NABP1, SPCS2, TRIM7, SEPTIN7, VCF2, CCN6, COX16, COL9A1, LIN52, VPS29, NENF, RP11-552J9.12, PAFAH1B2, PARD6G, CTD-2319I12.10, NKX2-1, PEX2, UPF3AP2, NSL1, UVSSA, DEMA1, RNF216P1, ZNF679,
CHCHD1, TXN, NCALD, SEC22B, RPL12P38, NDUFC2, MRPL57, NOL7, RARS1, GTF2H5, VAPA, GPR173, RP11-468E2.4, RPL13AP3, POLR2L, CAPZA2, RP11-94P14.1, COX20, PRELID3B, AP000568.2, UQCR11, RP11-31K23.1, REEP5, PSMC2, CABP7,
MRPS17, DBI, BBIP1, RPEL1, NBDY, TMEM242, GEMIN7, HNRNPA3P12, NUDCD2, ERG28, UQCC3, LSM3, PIGP, PSMG4, ZNF438, HYPK, ZNF727, HSBP1, BRK1, UGT1A7, EAPP, RP11-179A10.2, BEX3, LPO, SNX22

Transcription factor: ZNF404 (zinc finger protein 404)
